lymphatic endothelial cell fate commitment (GO:0060838)
Homo sapiens, miEAA, GO Annotations indirect mature

microRNAs (113):
- hsa-let-7f-2-3p
- hsa-miR-101-3p
- hsa-miR-1185-1-3p
- hsa-miR-1185-2-3p
- hsa-miR-1277-5p
- hsa-miR-128-3p
- hsa-miR-129-5p
- hsa-miR-144-3p
- hsa-miR-148b-3p
- hsa-miR-150-5p
- hsa-miR-181a-5p
- hsa-miR-1827
- hsa-miR-190a-3p
- hsa-miR-198
- hsa-miR-203a-3p
- hsa-miR-2116-3p
- hsa-miR-216a-3p
- hsa-miR-219b-3p
- hsa-miR-223-5p
- hsa-miR-2681-5p
- hsa-miR-27a-3p
- hsa-miR-27b-3p
- hsa-miR-297
- hsa-miR-302a-3p
- hsa-miR-302b-3p
- hsa-miR-302c-3p
- hsa-miR-302d-3p
- hsa-miR-302e
- hsa-miR-302f
- hsa-miR-3140-3p
- hsa-miR-329-3p
- hsa-miR-335-5p
- hsa-miR-362-3p
- hsa-miR-363-3p
- hsa-miR-3664-3p
- hsa-miR-3681-3p
- hsa-miR-372-3p
- hsa-miR-373-3p
- hsa-miR-377-3p
- hsa-miR-3913-3p
- hsa-miR-3924
- hsa-miR-3929
- hsa-miR-3973
- hsa-miR-409-3p
- hsa-miR-4325
- hsa-miR-4432
- hsa-miR-4433a-3p
- hsa-miR-4478
- hsa-miR-4501
- hsa-miR-4645-3p
- hsa-miR-4649-3p
- hsa-miR-466
- hsa-miR-4666a-5p
- hsa-miR-4684-3p
- hsa-miR-4695-5p
- hsa-miR-4709-5p
- hsa-miR-4713-5p
- hsa-miR-4722-5p
- hsa-miR-4768-3p
- hsa-miR-4787-3p
- hsa-miR-485-5p
- hsa-miR-489-3p
- hsa-miR-5011-5p
- hsa-miR-510-3p
- hsa-miR-510-5p
- hsa-miR-512-5p
- hsa-miR-513a-5p
- hsa-miR-514a-3p
- hsa-miR-514b-3p
- hsa-miR-5189-3p
- hsa-miR-519a-3p
- hsa-miR-519b-3p
- hsa-miR-519c-3p
- hsa-miR-520a-3p
- hsa-miR-520b-3p
- hsa-miR-520c-3p
- hsa-miR-520d-3p
- hsa-miR-520e-3p
- hsa-miR-520g-3p
- hsa-miR-520h
- hsa-miR-532-3p
- hsa-miR-548ac
- hsa-miR-548bb-3p
- hsa-miR-548d-3p
- hsa-miR-548h-3p
- hsa-miR-548u
- hsa-miR-548z
- hsa-miR-5589-3p
- hsa-miR-567
- hsa-miR-5680
- hsa-miR-5690
- hsa-miR-574-5p
- hsa-miR-582-5p
- hsa-miR-6507-3p
- hsa-miR-665
- hsa-miR-670-5p
- hsa-miR-6749-3p
- hsa-miR-675-3p
- hsa-miR-6793-3p
- hsa-miR-6808-5p
- hsa-miR-6818-3p
- hsa-miR-6867-5p
- hsa-miR-6884-5p
- hsa-miR-6893-5p
- hsa-miR-7160-5p
- hsa-miR-7161-5p
- hsa-miR-7703
- hsa-miR-8070
- hsa-miR-8485
- hsa-miR-877-5p
- hsa-miR-888-5p
- hsa-miR-935
- hsa-miR-940
